Organism: Caenorhabditis elegans
Source: WormEnrichr library Coexpression Predicted GO Biological Process 2018
Set type: genes predicted for the term from their co-expression with genes already linked to it

Genes (54):
ddx-17, jmjd-2, npp-8, zen-4, mcm-4, lin-54, cdk-1, ced-9, nasp-2, mcd-1, cyk-4, isw-1, xpo-1, cdl-1, rnr-1, wdr-5.1, plk-1, lin-65, lin-53, hel-1, mcm-10, bub-3, dscc-1, tim-1, asd-1,
efl-1, swsn-2.2, mis-12, skp-1, mrg-1, hsr-9, mes-4, hcp-6, pcn-1, rpa-2, act-2, fzy-1, ani-1, cfp-1, cyb-1, rpa-1, tba-1, ergo-1, dsh-2, lag-1, icp-1, mcm-7, capg-2, kle-2, sut-6,
pig-1, lex-1, sdc-1, npp-10

Set: transcription from RNA polymerase II promoter (GO:0006366)
